Organism: Homo sapiens
Source: DIANA-TarBase v9 (part 3 of 3)

Targets supported by HITS-CLIP, continued:
ENSG00000256646, TRIP12, SNX6, PSKH1, WWTR1, ATP5MJ, INPP4A, SELENOF, SYT5, ZFYVE27, ARHGAP35, BAIAP3, EML1, SEC23B, RCN2, ADGRG1, ENSG00000258864, PLS3, HOXB9, FAM131B, ETS2, KIAA0753, B3GALT2, HNRNPUL1, ACACA,
RSRP1, XK, RNF167, FGL2, SH3GLB2, GMPS, PPP4C, CSTF1, GIMAP6, TLCD4, PALS2, CIC, BCAP31, NKD1, ZBTB47, CNTLN, NISCH, ABI1, PCMTD1, TM4SF1, LANCL2, H3C1, CPSF2, ABCB8, UGCG,
PPARD, GATA2, TNC, PDLIM7, COL11A1, RBM14, AP2B1, ZNF384, LOX, CETN3, UTP18, CACNB2, KANK1, CNTN3, CACNA2D1, ATPAF1, NPAS2, CREB3L4, ARPIN, ZNF223, ENSG00000285897, LIAS, SOAT1, KLF9, RRM2,
UBXN1, SRP68, TSFM, TNS2, SLC60A1, CSMD2, ADM, LRATD2, COPB1, IGBP1, ACTR10, FGF1, TM4SF18, NDUFAF7, ZNF106, ITCH, H3-3B, LEPR, BHLHE41, EXOSC2, ZCCHC7, PARP14, SMARCA2, VPS26A, ZNF329,
NLRP2, SCRN3, PPP1CC, UBE2O, CARM1, TMEM35A, UEVLD, ARHGAP23, G6PC3, NBPF1, CREG2, SEMA3E, PGM1, DNM1L, LZTFL1, TMEM242, TACC2, NRXN3, SLC35A5, GUK1, TTBK2, SH3GLB1, SHISA3, BEND6, PCDHA9,
GBF1, SNRPD1, ZYG11B, TLK2, THY1, FAM234A, KCTD3, CSTPP1, EIF3K, NCDN, UBXN2B, CHD1L, SLA, LRFN1, TPR, KGD4, BHLHE22, MAGI3, GALNT9, KCNN3, MED12L, ENSG00000285837, LZTS2, ENSG00000288053, ZMYM6,
UBXN7, ATL3, ADAMTS19, SLC7A7, IFT57, PAPSS2, COMT, TMEM176A, TNFRSF11B, ACSL1, EZR, PHACTR1, TIAM1, SLC30A1, POMT1, CDK19, CACNB4, MTFR1, PTBP1, ASIC1, DHX36, LEMD3, TNPO2, PPP4R3B, FMNL1,
GART, SNRPD2, PPP1R18, INO80, MPHOSPH10, DNAJC25, CORO2B, PACC1, PCDHA12, FAM168B, HAT1, CSNK1A1, PHAX, ZNF382, GDI2, RILPL2, ERLIN2, SREBF2, SAFB2, SURF4, FKBP3, DNAJA1, MEMO1, HLTF, PBK,
MRPS23, CIAO2A, SUN2, TOX, ALDH1L2, SCAI, PXN, DNAJC18, ZCCHC24, ZNF70, MCM7, LRRC42, GNPAT, NECTIN4, APBA2, DCLK3, DNAJA4, BMF, NF2, CPLX1, ATG10, CHCHD7, MINDY2, ELAPOR2, CDC16,
KIF2C, SYNGR1, ZKSCAN8, ZNF320, SYNE2, LARP4B, GPR88, EPHA5, PIK3C3, NRXN2, AIFM1, TYRO3, SLC7A5, PCDHB9, ENSG00000214265, JMJD6, SLC66A3, PLA2G4C, NUDT11, ZNF138, TNXB, RAB4B-EGLN2, HHIPL1, IQGAP1, ZWILCH,
MGAT5, SVIL, ATP2B4, DENND2B, PCSK2, YIPF4, MRPL27, PRKDC, PDCD11, SNX27, USP49, RABL6, JOSD1, VPS13A, CHST15, GLIPR1, PPTC7, CXXC1, ADAM23, NDUFAF6, MBD1, ZNF728, ITM2A, POLE4, ASXL1,
MAPRE2, CREB1, RRAGD, TOLLIP, FAM47E, ATP6AP1, KTN1, PTPA, ZSCAN26, PRKX, LENG8, SPIN4, CELSR2, P4HTM, MECOM, CARMIL1, FGFR1OP2, NDRG2, NCBP1, SNTG1, RPL14, MET, SMC5, TTC9B, CDC25B,
GNAI1, ENSG00000286165, PALMD, ELL, APOLD1, ESCO1, CASD1, TOMM6, ENSG00000249240, FBXO33, PTPRG, PDHX, ZNF708, MYO5A, CCNI, MAGED1, S100B, HDX, CDR2L, S100PBP, ENSG00000256500, POP7, DCTD, GPR139, HEXIM1,
ENSG00000250644, SULT1B1, MARS1, ME1, PI15, VWC2, SYT12, URB1, DTX3, PC, SBNO2, EIF2B3, ANKRD13C, DOP1B, CCNE2, HSD17B2, STX18, RNF130, ZNHIT1, SNCB, UGP2, UPF3A, ENSG00000288520, BLTP1, KIF7,
CPT1A, TTC7B, R3HDM1, RBM12, GSAP, LONP2, CDS1, SLAIN1, NIPBL, FNDC7, PLEKHA1, ANKRD36, PLA2G6, IFT172, ZNF284, ENSG00000285953, SCN5A, AKAP8, THOC1, BICRAL, POLR2C, NMT2, P2RX5-TAX1BP3, HNRNPK, PDGFRA,
SPDL1, CTDSPL2, ANKDD1A, GRIN2D, ENSG00000272772, CUTA, NBL1, ADGRL4, RAP1GDS1, NPTN, SH3KBP1, ANTXR1, ZBTB8A, AURKAIP1, INCENP, CLOCK, NUP214, SAMD12, PLD6, CALU, OAF, LIG1, HROB, TARBP1, DDIT4L,
PTCHD4, TMEM132D, KCNH1, IRAG1, ADAMTS15, LYPD3, TSC2, PTPN18, AK6, DZIP1L, RPL38, FKBP8, COL14A1, ZNF492, CEP112, DPF3, CFAP298, STYX, SGSM2, BCAM, ITGA5, SYNM, UTP25, OR2L2, KATNA1,
GPR85, LSM6, NDST3, SDR39U1, GRPEL2, FBXO8, MAPK8IP2, TRAPPC9, RTBDN, ENSG00000290315, ERMARD, BARD1, NR2C1, DIP2C, PLEKHG1, TF, MEGF8, VMA21, ABITRAM, ZNF385D, TBC1D9B, PDCD6IP, FAM219A, E2F1, DUSP7,
SLC35B2, TNIP1, MCU, LCA5, EEA1, SORBS2, PCF11, ALG13, TAF8, PNP, ETV4, TCF3, ITFG1, ENSG00000273269, PGM3, ANLN, ATXN2, CERS2, SNX16, DOLPP1, DLC1, FRAS1, MDC1, VAT1, UTRN,
OMD, MAS1, RHOT2, DYNLT1, PTN, KLHDC8B, PLN, SMC3, MMGT1, MPHOSPH8, SKIC2, TLR3, MCF2L2, POLDIP2, OPA1, UNC119B, AKAP9, ZNF239, NEB, PRKN, FAIM, LRRTM4, SRSF2, NIPSNAP3A, HDLBP,
RADX, RNF31, HSPA1B, OSGIN2, TMEM65, ZNF451, RPS3, LZTR1, COBL, ENSG00000272897, EP400, PAICS, PRC1, WDR27, UBE2D1, ARHGAP1, ASAP1, CRYM, CLCC1, CAD, ARHGAP5, SCN1B, GTF3C3, ZNF331, NPTX1,
GPR37, PDXK, DBNL, SPOCK2, APBB1, DIABLO, MAPK8IP1, CFAP418, PALS1, PDGFC, LYNX1, NSG1, POLR2L, SIGLEC5, BABAM2, STX16-NPEPL1, LGALS8, SRR, WHRN, SHCBP1, TRIM59-IFT80, ATG9A, SREBF1, EXTL2, ACAD10,
ARPIN-AP3S2, ARMC8, ARHGAP31, ASPSCR1, IER3, EEF1E1, ENSG00000255432, PSMD12, NDUFA6, TNS1, GOLGA2, RSF1, FBXO38, TBL1XR1, GIMAP4, SGK1, URB2, DNAJC17, ZFC3H1, RELCH, TMF1, TMEM238, NXPH3, DENND6B, PGAM1,
QRICH1, TBC1D13, RASAL1, ALPK3, PRP4K, MLC1, POC1B, SIPA1L2, SATB2, PDE10A, MOCS2, HERC4, PAIP2B, CHD8, PBDC1, TIMP1, ZSCAN21, SLC25A4, EXOSC9, MAPRE3, MTHFSD, C3orf70, MALSU1, NADK2, SNRNP40,
ZNF257, HIGD1A, AQR, RYBP, TM2D1, ENSG00000289027, DRC4, MRPS14, NYAP2, CEP162, MYOF, KARS1, TFAP2A, TBC1D24, ACLY, NIN, PCBD2, TNPO1, NRAP, ADRB2, DDX42, FLVCR1, ACACB, PLXNA4, JKAMP,
HSP90B1, IDH1, ENSG00000288894, SPHKAP, AGT, ARHGAP11A, BUD23, PPM1E, IRF2BP1, PCDHA1, SRGN, LUM, NEURL4, RNF149, BIRC3, ADO, PAK1, RASGRF1, ENSG00000249967, SDC1, CHRDL1, CNPY2, XPC, CTDP1, COMMD3-BMI1,
CTBP1, CEP250, ZNF418, MAPKAPK2, STXBP3, ENSG00000261611, PRPF31, MICU1, BPTF, EPHA6, ABHD16A, RUFY2, POLG, DDX52, HMG20A, NRBF2, HIP1R, PPP1R15A, MGLL, ZDHHC20, ARL6IP5, NBDY, RMND5A, MAP3K7, ZMYM1,
ENSG00000257921, TNFSF9, CYP26A1, USP32, TAOK3, FAR1, CAPZA1, CABLES1, CD38, PAFAH1B2, RAB10, ANKRA2, GAB2, TNFRSF11A, PCYOX1, ZNF181, FOLH1, DGKI, DGCR2, RAB3C, HRH4, ENSG00000269755, SPECC1, SPECC1L, ZFP2,
RAB9B, BAG5, KIFBP, CCNF, ENSG00000257767, WDR25, ENSG00000276087, FOXN2, RBMXL1, PIP4K2B, ATF7, SMARCC2, DNAJC7, LMOD2, AADAT, OGDH, DUSP10, EZH2, CCDC6, ZMYND8, KIF13B, CLTCL1, PSPC1, INTS6, RNF175,
MARK4, CXCL12, POLR2E, YPEL5, ARHGEF37, EIF3I, CUEDC2, KIRREL1, SPRYD3, PPP4R4, PPT2-EGFL8, LRRTM2, FAF2, BMPR1B, DNAH17, FLT3, PPP1R35, CDKN2AIP, ZNF852, GPM6B, IL18BP, EIF5, BOC, MTCL2, KIF21B,
ANGPTL2, FBXO32, CPSF4, UBE2F, RPL12, SULF1, USF2, RBFOX2, EIF5AL1, CARNS1, AMER2, ZNF777, APEH, ZDHHC16, TMEM164, NAA25, PPM1J, TRIM39, TTN, UBE2H, KLHL11, RADIL, PCMTD2, MAPRE1, SORT1,
PTGS1, BRD2, SEC61B, SYN3, LINS1, TSNARE1, POLK, AKT3, NETO1, DERL1, MACIR, GDAP1L1, DNAJC15, FDFT1, RSC1A1, ARHGAP32, EIF3D, ENSG00000269026, ZNF613, BICC1, ELP2, VCPIP1, LANCL1, ZSCAN29, MSANTD3-TMEFF1,
REEP4, NUP160, FLRT3, E2F3, BPNT2, MARCHF6, PDZD8, MNS1, DPP6, PLXDC2, PPP1R8, SUPT6H, BIRC6, ZNF700, GTF2H3, C5orf34, BAG2, ARID4B, FMO2, TEX2, ZMPSTE24, TRA2A, MYO6, NUB1, PPM1A,
PCDH19, FHL2, PPP2R2B, NFE2L1, MICOS10-NBL1, PLEKHG4, STX10, PRKAR2B, ORC3, MICA, URGCP, DCC, LNX1, TBC1D14, CAND2, USP31, ECT2, DNAH6, VIRMA, STAM, CNTNAP4, PANK3, RFXANK, IL21R, PPT1,
NFRKB, FAM50B, SRD5A1, NDUFAF4, VWA5A, DGKH, PIAS1, HSPG2, MMP24, NSMF, MYSM1, RRP12, SSX2IP, ANGEL1, RNF115, AADAC, SRSF9, ILRUN, GANAB, PROS1, RIMKLA, HNRNPD, ZCRB1, CYB5A, GUCY1A2,
SCPEP1, YIPF2, RWDD2B, USF3, ESRRA, CLHC1, DHX9, HERPUD2, ATP11B, FHIP2B, FNTB, NEMP1, INTS8, ARPC3, RPS6KA3, HNRNPC, TRMT44, YIPF1, SEPT5-GP1BB, NEK7, PCDHGB4, PPP4R1, UBE2L3, PICALM, BYSL,
UBR2, BMERB1, MT-ATP6, GABRB1, PCDHAC1, GLRX, SCD, GUCY1B1, SNPH, NDUFAF3, ZFAND6, CLCN5, THAP11, PHKG2, ZNF101, WDR37, DPY19L3, RALGPS2, FAM20C, ZFP1, MYO16, PDHA1, FAT4, MED20, TAF4,
TIMM10B, TNR, ENSG00000267561, SESN3, SART3, TRIM62, ZHX3, CRYZ, HIBADH, SERPINB1, PLEKHA6, ATXN7L1, NACC1, COL6A3, FOXRED1, STX17, BBOX1, NENF, ABI3BP, PUS7, REPS2, RRM2B, OCRL, ADAM8, RAB11FIP3,
SLC33A2, VSIG10, FECH, PPP6R3, PXMP4, SENP2, CHSY1, NFS1, GNPNAT1, ATP2C1, RARS1, LSM14A, MANF, FBXL15, RRP1B, LRCH2, LIG4, TEN1, BCL6, DMD, CDV3, FBXO42, GOLIM4, DNM1, MKNK1,
P2RX6, ZNF132, YTHDF2, B3GALT1, ATP8B2, CAB39L, CTCF, LIX1L, FLII, NXT2, CPSF6, TLE3, PYGO1, KIFC1, NUP188, HAUS2, DERPC, TMEM87A, SEC13, ZNF611, NARS1, USP28, SHKBP1, ATP5PF, PPFIA2,
LAMC2, SHC2, LETM1, TMEM50B, PPM1H, LRRC40, KCNRG, CUL3, FHOD3, NELL2, ARID4A, DCLK1, RPL11, NDUFC2, ZDHHC24, ACBD6, CISD2, TRMT5, JAKMIP3, SIX4, PVR, TOMM34, PIK3CG, LARS2, EIPR1,
CNR1, IMPDH1, NCAPG2, NOVA2, ESD, FBXO45, ETAA1, ATF2, BCL2L2, MSANTD4, RCBTB1, ZNF316, PTPRN2, SLC35D2-HSD17B3, DYNLL1, GFOD2, FHL1, GPAT4, LAMC1, SGCB, PPM1D, OSBP, LGALSL, ANGPT1, KNDC1,
PPP6R1, PLXNB1, SVOP, PDIA4, POFUT1, GPBP1, AMZ2, RBM8A, COQ4, ZNF253, PTPRK, STUM, NCAPH2, BLMH, PRMT5, SMURF1, GABPB2, EIF3F, SCAPER, PABPC4, ATP8B1, ARID3C, ANOS1, MOAP1, RXRG,
CDK7, RFK, SLC17A5, SUCLA2, SMOC1, ZNF398, NLRC5, TASOR2, GDI1, C1orf74, ST6GALNAC6-1, TPM4, MAPK11, DHRS7B, DDX56, SC5D, ARHGAP42, ADAM9, BCLAF1, COPB2, BHLHE40, SORBS1, AKAP13, SH3D19, PDE1B,
UBE2V1, IKBKG, MEX3B, SELENOP, DOCK4, RPE, EXT1, ZNF564, ITGB8, DROSHA, EXPH5, TLNRD1, RIC3, BIVM-ERCC5, FAM53B, ZNF608, SND1, ZNF92, KIF11, RASGEF1B, PSMD6, TESK1, PEG3, ZBTB22, ADCY2,
TSTD1, CACYBP, TTC17, VPS35L, BORCS7, TFE3, SLC25A18, SASH1, PTAR1, KLHL8, WDFY4, HIC1, APC, CDC50A, FBXO10, CPEB3, CHCHD6, RAVER1, ARID1B, CAMKMT, LATS2, TSPAN33, PSMC3, SRP14, UBE2M,
ENSG00000285779, EIF6, FKBP9, SEPTIN7, ZBTB18, DLL4, AHNAK2, RAB39B, UBXN6, PLK2, BRINP1, CCNI2, PPIL1, HECTD3, MAST3, RPRD1A, ZNF527, SLC35B4, TASP1, CHST3, ACBD7, SKIDA1, IL1R1, SDHB, ANAPC11,
CTNND2, RPS6KA5, SHLD3, DIP2A, KHDRBS3, EGR4, MAPK9, PGRMC2, AFF1, AHDC1, GPD2, TOR1AIP1, SLCO4A1, BLTP2, SOCS6, APPBP2, NDUFAB1, CHKA, OSER1, DLG3, AKT1, SARS1, TMBIM4, SNRPG, AK7,
MARK3, ELAPOR1, RAB3GAP1, DNER, NFX1, CFL2, OLFM3, ATP6V1D, NUP43, GORASP2, DYNC2H1, DDX28, CITED2, PIP4P2, PPP1R7, PCDHGA9, ABL1, ULBP1, ABCD3, SRGAP1, RUNDC3B, INPP5K, PDZD4, UBE2N, ENSG00000288725,
ZNF610, CSMD1, THSD1, SCOC, SAP30L, CASZ1, NSL1, ENSG00000259529, DCP1B, HLA-DRA, CLPTM1, IGSF11, ANGPT2, ENSG00000241489, CC2D2A, MRPL16, ITGA9, TRIM59, CIBAR1, RARB, GALNT6, WDFY1, XPO7, C9orf40, CYP7B1,
ARMC1, POLR1A, WASHC5, MRPL4, PIK3R3, LARP1, CALR, ICMT, FAHD2A, PRMT8, TAOK2, SCML1, KLHL36, PDXP, WDR20, ALKBH8, NUDT4, MBD2, TARS1, PADI2, ZNF281, CIP2A, ANKRD29, CD68, FBXO34,
FBXO30, ZNF584, BLVRB, SPCS3, SNU13, SLC44A5, COTL1, MYO1D, CACNG2, DST, ANKH, ADGRE5, CNDP2, MAMDC2, SP4, SPRY2, AFAP1L2, DKK3, HMOX1, PEAK1, HDGFL2, CHIC1, GRM7, GGT1, EHD2,
ZNF234, AL590560.2, ENSG00000260371, MFN1, GOLGA4, ZNF134, STX6, DTX4, CWC25, BCL2L1, YPEL1, SMS, PLXNB3, HEY1, USP15, CALCRL, KIAA1549, CAVIN4, KMT2B, TMEM132C, TCEAL9, LIPA, TYMS, DGKB, SEPTIN5,
FYRD1, METTL6, GRAMD1B, NR1H2, CDC7, THAP8, XIRP2, COX18, LY86, TMEM167A, GSTM3, HERC3, PMF1-BGLAP, ZNF625, H3-5, HIVEP2, GLUD2, WRN, UBE3B, STXBP5, MOV10, NCBP2AS2, DHX32, SP3, ENSG00000289694,
NWD2, EIF3M, PPA1, ARRB1, KREMEN1, ENSG00000258881, GCOM1, ILK, CXCL14, CWC27, ANKAR, ACOT8, HSPH1, HEATR3, MAP4K5, NAPEPLD, LSG1, BICD2, CYTH2, IGFBP5, ROBO4, IGSF3, CLASP1, INO80D, TMOD3,
MAP4K4, TMEM9B, HMGA1, ZNF25, CAAP1, FAM193A, TXNDC16, HSPA13, LRP5, UTY, SCAF1, CAMTA1, COPRS, DIXDC1, EPB41L5, SFXN5, FOXO3, ATP9B, SMC2, B3GAT2, CAMKV, UQCC2, IL16, SLC25A40, RAP2B,
UNC13D, HGSNAT, VPS18, UBL7, ABHD8, GPBP1L1, FILIP1, ZNF14, ITPR1, RDH14, SF3B3, DCAF5, PFAS, CEBPZOS, CDHR1, ZC3H8, ATP2A2, RAPGEF1, NFXL1, SLC35A3, DICER1, RFX1, HDAC7, DDAH2, PI4KB,
ALG9, USP19, RGS2, ALG3, TOB1, SUPT16H, PI4K2A, ST20-MTHFS, PREPL, NELL1, GNA13, NCOA3, SRGAP2, APOL1, C3orf80, NEO1, KLHL29, MID1, SCG5, SEC24B, H3C8, CDK20, BCAN, RASSF8, NDUFA3,
TOM1, ENSG00000290149, MTRFR, SNRPF, GHITM, ANKHD1-EIF4EBP3, PTCD2, EIF1AX, WIPI1, POLE, ASB3, USP8, ITSN1, ZNF626, ADAM21, CDC42BPA, MBTPS2, CLEC16A, NHSL2, CACNA1A, AMOT, CHRNB2, RBM18, SH3GL3, PPFIA3,
CDCA7L, KDM2A, GLI3, S100A1, ELP3, NLN, HARS1, RPL8, USP7, CTNNAL1, KCTD2, BTBD8, RAPGEF6, SLIT3, PCNX3, DCTN5, FBXO25, PFDN1, F2RL1, TRDMT1, LRRC49, MTSS1, SLC19A2, SMCHD1, NPM1,
PARS2, SFMBT1, FLNB, ICAM2, HUS1, MGAT4C, MTMR4, DDHD1, RUSC2, ZNF184, YEATS4, MYC, PARVA, CDC42BPG, ASB7, FRMD6, TP53INP1, TMEM267, PCDH11Y, OLFML2A, VBP1, EXOC3, BLID, MGAT1, JARID2,
TMEM214, DDX5, NDRG4, ZFAT, RNF20, DPH1, ACTR3B, SEPTIN3, STK36, SERPINE2, OTUB1, TAGLN, DDAH1, PITPNM3, FUT9, MARK1, UNKL, SPATS2L, C5, SLC25A5, ENSG00000274944, A2M, GRHPR, CCNYL1, PLCE1,
YEATS2, NUP205, DDX59, GIMAP1, FEZ2, PFKFB4, GARRE1, PIGT, AFG3L2, ARFGEF2, PTPRR, FGFR2, HLA-C, ZNF875, GPRIN2, ABRACL, STC2, ENSG00000273217, VMP1, NMNAT2, EPDR1, SQLE, ZNF66, PROX1, BCAT1,
S100A16, ALG10B, QSER1, RBM12B, TECTB, STIM2, STAP2, TMEM234, CDYL, ELK1, NDUFS1, BRMS1L, DNAJB9, ZNF224, RRBP1, LAMTOR1, AGBL5, C6orf136, DHX40, AC025283.2, GCNT2, CTTNBP2, FRMD4A, MRPL45, PGD,
MAP3K21, MTREX, MAP3K10, H4C1, SUMO2, PBX1, TRIM16, ENSG00000286132, TAMALIN, CPOX, MTCH2, NCAPD3, CRKL, TMEM200A, ATP6V0E2, MGME1, EMD, CNOT10, PDCD4, DLGAP3, UBA7, NT5C2, CEBPB, CCDC91, TMBIM1

Targets supported by HITS-CLIP, Luciferase Reporter Assay (5):
- JUN (Jun proto-oncogene, AP-1 transcription factor subunit)
- RAF1 (Raf-1 proto-oncogene, serine/threonine kinase)
- RHOT1 (ras homolog family member T1)
- RAP1B (RAP1B, member of RAS oncogene family)
- ROCK2 (Rho associated coiled-coil containing protein kinase 2)

Targets supported by HITS-CLIP, Luciferase Reporter Assay, PAR-CLIP, Western Blot (1):
- NFKB1 (nuclear factor kappa B subunit 1)

Targets supported by HITS-CLIP, Luciferase Reporter Assay, PAR-CLIP, Western Blot, qPCR (1):
IGF1R

Targets supported by HITS-CLIP, Luciferase Reporter Assay, Western Blot (4):
PIK3CA, CSE1L, CXCR4, HRAS

Targets supported by HITS-CLIP, Luciferase Reporter Assay, Western Blot, qPCR (1):
MMP2

Targets supported by HITS-CLIP, PAR-CLIP (807):
AACS, AARS2, ABCA1, ABCA5, ABCF1, ABCF2, ABHD13, ABHD17B, ABHD2, ACVR2B, ADAM10, ADAR, ADD1, ADIPOR2, AFF4, AGO1, AGPS, AGRN, AJUBA, AKAP1, AKAP11, AKAP12, AKAP17A, AKIRIN1, AKIRIN2,
AKNA, ALDH18A1, ALMS1, AMIGO1, ANKRD11, ANKRD50, ANP32A, AP1B1, AP1G1, AP3M1, APAF1, APEX1, APH1A, AR, ARCN1, ARF1, ARFIP2, ARHGEF17, ARHGEF7, ARID1A, ARID5B, ARL4A, ARL5B, ARL8B, ARNT,
ARPP19, ARRDC3, ASCC3, ASXL2, ATG4D, ATL2, ATN1, ATRN, ATXN1, ATXN7L3B, B2M, B3GALNT2, B4GALT1, BABAM1, BACE2, BACH1, BACH2, BAX, BBX, BCL2, BCL2L11, BLZF1, BMAL1, BRD1, BRD4,
BRWD3, BTBD3, C11orf24, C5orf24, CAMK1D, CAMK2D, CAND1, CANX, CAP1, CAPRIN1, CASP2, CAVIN1, CBLL1, CBX4, CCAR1, CCAR2, CCDC50, CCDC85C, CCND1, CCND2, CCNT1, CCNT2, CCT4, CCT5, CCT7,
CD164, CD44, CD81, CDC23, CDC25A, CDC40, CDC42, CDC5L, CDC6, CDCA2, CDH2, CDK13, CDK4, CDK6, CDKL5, CEBPG, CELF1, CEMIP2, CEP295, CEP350, CERT1, CHD4, CHEK1, CHTOP, CIAPIN1,
CKAP2, CLIC1, CLIC4, CLMN, CLN6, CLSTN1, CLUH, CMIP, CNIH1, CNN2, CNOT1, CNOT3, CNOT4, CNOT6, CNST, COA7, COIL, COL7A1, COMMD2, COPA, CPEB2, CPEB4, CPS1, CREB3L2, CREBL2,
CSF1, CSNK2A1, CSTF2T, CTSC, CTSZ, CYB5R3, CYRIB, DAG1, DBF4, DCP1A, DCP2, DCUN1D3, DDIT4, DDX17, DDX21, DDX39B, DDX3X, DDX6, DENND11, DEPDC1B, DERL2, DHX15, DHX30, DHX38, DIP2B,
DLG1, DLG5, DLGAP2, DMPK, DNAAF5, DNMBP, DOK4, DOT1L, DSG2, DUSP5, DYRK1A, EAPP, ECE1, ECPAS, EDC4, EDRF1, EEIG2, EFR3A, EIF1, EIF1AD, EIF2S2, EIF2S3, EIF4G1, ELF1, ELF2,
EMC1, EML4, EMSY, ENAH, EPC2, ERCC1, ERO1A, ETNK1, EWSR1, FAM110C, FAM120C, FAM135A, FAM199X, FAM216A, FAM217B, FAM81A, FAM91A1, FBN2, FBXL7, FBXO22, FCHSD2, FEM1B, FHIP1A, FLOT1, FMNL3,
FNDC3B, FNIP2, FOS, FOXJ3, FOXK2, FOXRED2, FRS2, FSTL1, FZD6, G3BP1, G3BP2, GABPB1, GAPDH, GAPVD1, GARS1, GATAD2A, GCLM, GGNBP2, GLB1, GLB1L2, GLCCI1, GNAI3, GNAS, GNB1, GNB4,
GNG12, GOLGA8A, GOLT1B, GPATCH2L, GPI, GPRC5A, GPRC5C, GPSM2, GSK3B, GSPT1, GTF3C2, GTF3C4, GTPBP10, GUF1, H2AC17, H2AZ2, HACD3, HAPSTR1, HCFC1, HEATR1, HECTD1, HEG1, HELLS, HEXD, HHIP,
HIF1AN, HIPK1, HIPK2, HIVEP1, HK2, HM13, HNRNPF, HNRNPH2, HPCAL4, HSP90AA1, HSPA4L, HSPA9, HSPD1, HUWE1, ICE1, IER5, IFIT2, IL6ST, INPP5A, IP6K1, IPO5, IPO7, IQCJ-SCHIP1, IQSEC2, IRS2,
ISCU, ISYNA1, ITPRID2, IVNS1ABP, JAG2, JDP2, JMY, JPT1, JUNB, JUP, KANSL1, KAT2A, KAT7, KCMF1, KCTD12, KCTD20, KHNYN, KIAA0232, KIAA1328, KIF1B, KIF23, KIF2A, KIF3A, KIF3B, KIF5B,
KLC2, KLF10, KLF11, KLF6, KLHL12, KLHL15, KLHL27, KLHL42, KMT2A, KMT2C, KNL1, KPNA3, LAMP1, LAPTM4A, LARP1B, LCLAT1, LCOR, LDB1, LDLR, LIFR, LIMA1, LIN54, LMBR1, LMNA, LMNB1,
LNPEP, LOC128125822, LPCAT1, LPIN1, LPP, LRIG2, LRP2, LRRC58, LRRFIP2, LSAMP, LTA4H, LUZP1, LYRM4, MAGED2, MAGI2, MAP1B, MAP3K5, MAP3K9, MAP4K3, MAPK6, MARCHF1, MARCHF9, MAVS, MBNL1, MBNL3,
MCL1, MCMBP, MEAF6, MED13, MED19, MED28, METTL2A, MFAP1, MFHAS1, MFN2, MGA, MICB, MIDEAS, MITF, MKLN1, MLXIP, MMADHC, MMS19, MON2, MORF4L2, MPRIP, MRPL44, MRPS2, MRPS35, MRTFB,
MSH6, MSL1, MT-CO1, MT-CO2, MT-ND1, MTBP, MTHFR, MTMR3, MYO10, MYO1E, NAA50, NAA60, NAB1, NAP1L1, NAP1L4, NAPG, NCAPD2, NCBP3, NCKAP1, NCOA6, NCOA7, NDUFS8, NECTIN2, NFAT5, NFE2L2,
NFIB, NHLRC2, NIBAN2, NKTR, NOL9, NOP9, NOTCH1, NOTCH2, NPR3, NR1D2, NR4A1, NSD1, NSMCE3, NUCKS1, NUDT19, NUDT3, NUDT5, NUFIP2, NUP107, NUP155, NUSAP1, NXF1, OBI1, ORMDL3, OSBPL1A,
OTUB2, OTUD7B, OTULIN, PABPC1, PALM2AKAP2, PAN3, PAPOLA, PAPSS1, PBRM1, PCBP1, PCBP2, PCGF2, PDE3A, PDGFA, PEG10, PELI1, PERP, PFN2, PGK1, PHLPP2, PIM1, PITPNA, PITPNB, PLA1A, PLCG1,
PLEC, PLEKHA3, PLEKHM3, PLOD2, PMP22, PODXL, POGZ, POLH, POLR2B, POLR3F, POMK, POMP, POU2F1, PPARGC1B, PPID, PPIP5K2, PPP1R11, PPP1R15B, PPP2CA, PPP2R1A, PPP2R5A, PPP3R1, PRDM1, PRDM2, PRKAA2,
PRKAR1A, PRKAR2A, PRR14L, PSAT1, PSD3, PSMA5, PSMA7, PSMC4, PSMD9, PTBP3, PTEN, PTGFRN, PTP4A2, PTPRU, PURB, PWWP2A, PXDN, QKI, RAB11FIP1, RAB11FIP2, RAB23, RAB33B, RAB3GAP2, RABGAP1, RAC1,
RAD1, RAD21, RALA, RALBP1, RAN, RAPGEF4, RARA, RASGRP3, RBBP7, RBM22, RBM26, RBM27, RBM3, RBM33, RBM34, RBM39, RBM48, RDH10, RESF1, RETREG2, RFT1, RFWD3, RFX7, RGMB, RGS16,
RIC1, RIN2, RLIM, RNF103, RNF11, RNF139, RNF145, RNF168, RNF182, RNF41, RNF44, RO60, RPF1, RPL13, RPL15, RPL28, RPL37A, RPN1, RPRD2, RPS23, RREB1, RSBN1L, RSRC2, SACS, SARAF,
SAT1, SATB1, SAV1, SBNO1, SCAF8, SCML2, SCRN1, SDC4, SEC24A, SEC24C, SEC61A1, SECISBP2L, SEMA6D, SEPTIN11, SERINC3, SETD2, SETD5, SETDB1, SFXN1, SGMS1, SH3GL1, SH3PXD2A, SHC1, SHOC2, SHPRH,
SIK1, SIK2, SIN3A, SIRT1, SKIL, SLBP, SLC11A2, SLC16A1, SLC24A2, SLC25A36, SLC25A39, SLC25A44, SLC35F6, SLC38A2, SLC39A1, SLC39A6, SLC39A9, SLC4A7, SLC5A6, SLC6A15, SLK, SLX4, SMAD2, SMAD7, SMARCA5,
SMARCD1, SMARCE1, SMC4, SMG1, SMIM13, SNX11, SNX14, SOCS5, SON, SP1, SPATA13, SPATA2, SPG11, SPRED1, SPTBN4, SRC, SRPRA, SRRM2, SS18, ST7, STAMBP, STARD4, STARD7, STIP1, STK38L,
STRN3, STX7, SUCO, SYNCRIP, SYPL1, TAGLN2, TAOK1, TARS2, TAX1BP1, TBC1D23, TCF7L2, TCP11L2, TEAD1, TECPR2, TENT4A, TET2, TEX261, TFRC, TGFBR2, TGOLN2, THBS1, THOC5, TIAM2, TIFA, TJP1,
TMBIM6, TMED10, TMED7, TMED8, TMEM116, TMEM117, TMEM135, TMEM167B, TMEM245, TMEM248, TMEM33, TMPO, TMPPE, TMTC3, TNFAIP1, TNKS2, TNRC6B, TOGARAM1, TOMM70, TOP1, TOPORS, TOR1AIP2, TPI1, TRIB1, TRIM23,
TRIM28, TRIM3, TRMT1, TRMT10A, TRMT112, TRPS1, TSLIG2, TSLIG3A, TSN, TSNAX, TSPAN14, TTI1, TTPAL, TUBB, TULP4, TXNL1, TXNRD1, UBAP1, UBE2A, UBE2G1, UBE2K, UBN2, UBP1, UBR1, UBR7,
UBXN4, UGGT1, UQCC1, UROS, USO1, USP11, USP45, USP5, USPL1, VASH1, VCP, VEGFA, VLDLR, VPS35, WARS1, WDFY3, WDR33, WDR48, WDR82, WEE1, WLS, WNT10B, WRNIP1, XBP1, XPO1,
XPOT, YES1, YKT6, YOD1, YTHDF1, YTHDF3, YWHAB, YWHAG, YY1, ZBED3, ZBED4, ZBTB37, ZBTB43, ZBTB5, ZBTB6, ZBTB7A, ZC3H15, ZC3HAV1L, ZEB2, ZFP91, ZFR, ZFYVE21, ZKSCAN1, ZMYM2, ZMYM5,
ZMYND11, ZNF107, ZNF12, ZNF146, ZNF160, ZNF23, ZNF24, ZNF260, ZNF266, ZNF267, ZNF354B, ZNF367, ZNF416, ZNF430, ZNF460, ZNF484, ZNF512B, ZNF543, ZNF547, ZNF557, ZNF585B, ZNF618, ZNF644, ZNF677, ZNF699,
ZNF704, ZNF711, ZNF780A, ZNF880, ZNHIT6, ZSCAN30, ZYX

Targets supported by HITS-CLIP, PAR-CLIP, qCLASH (5):
ABL2 CDK16 GAN HSPA8 ZNF493

Targets supported by HITS-CLIP, Western Blot (1):
- CDH1 (cadherin 1)

Targets supported by HITS-CLIP, qCLASH (11):
EEF2, DOCK1, DMXL2, ENSG00000284820, CPSF3, PIKFYVE, LRCH1, CLTC, ZNF805, DYRK2, COXFA4

Targets supported by PAR-CLIP (290):
ABHD4, DDIT3, C16orf96, TRIM35, PLAGL1, LITAF, MGST1, HVCN1, PRSS23, PRKCZ, JMJD1C, LCE1A, PCOLCE, ZNF763, NTHL1, RTN3, MYH13, DDRGK1, ARF5, PFN1, ALDH1A3, HSPA1L, ZBTB35, TBL3, NFKBIE,
HYKK, HDGF, DYNLRB1, ARMC9, TJAP1, CHD6, CNIH4, CHEK2, VWCE, GCNT3, ING3, HYCC1, DERL3, ZNF195, TUBA1C, SLC25A37, MYO1G, TMA16, GLIS3, SP140L, EID2, RASSF3, ANO10, METTL25B, MAGEA11,
HOXB2, FGF2, HSPBAP1, DDX24, PSMF1, CYB5R4, RNF215, RPL3, AHR, CCDC86, RBPJ, CTSG, SLC12A9, NPM3, CLPX, DMKN, RPS24, MAX, CTBS, NUDCD1, DNASE1L3, CLDND1, TMED3, SHARPIN, TMEM11,
MYH2, ALG11, SCAND3, IPO4, GPC6, TMEM201, PTCH1, PABIR3, IGF2BP2, GMPPB, JADE3, NINJ1, MAP1S, CRMP1, CDKN1A, IPPK, KLF3, SARDH, NDUFA2, FHDC1, BSG, CYP1A1, SLC39A7, BMAL2, DTNBP1,
CAPZA2, ZFP64, MT-ND5, TP53I3, PDIK1L, LUC7L2, TECPR1, PRPF3, CMPK1, PIEZO2, PGAM5, IMPDH2, IST1, HMGCR, POGLUT2, MAK16, NFKBID, RPS29, GRWD1, TMEM143, CYB561A3, MEF2D, PLAG1, IGFBP4, RBM4,
FBXO46, CARD14, AEN, SMIM10L1, AP1S2, FASTKD5, ZNF44, MYO3B, OR2T12, PPP1R14C, KMT5A, PEX6, KDELR2, COX7C, NSA2, ZNF280B, ZBTB44, NPNT, DYNLT3, TPD52, SMTN, ZSWIM1, REL, NUP58, ZNF200,
ZNF585A, METRNL, SLC30A7, CEP128, MRPS30, DCLRE1C, TNRC6A, CSK, MARK2, OR6T1, LPAR5, ZNF439, CCNJL, PHF10, ZNF597, NRTN, PIH1D1, CLEC2D, SREK1IP1, CYB561D2, LPL, IL1RAP, FOXM1, CDK2AP2, KEAP1,
PCSK6, OTUD3, KCNB2, C17orf75, RPL27A, RNH1, NEK2, USP30, PRPF38A, GAS2L3, ADAM2, SBF1, NAA40, MAPKAPK5, DSCC1, CREBZF, SPRYD4, PARD6B, CARS1, SAMD1, CYP2C19, TUBGCP4, NLGN2, ZNF83, GMEB2,
SLC52A1, DPH2, TSSK1B, UBE2J1, LRRC61, RRS1, SLC6A18, ANKMY2, RXRA, KICS2, ZNF740, PISD, PROSER1, DAZAP2, TAL1, TMCO1, PLK1, DAB2, SMUG1, CTH, WBP2, HIC2, MT-ND4L, PHF11, KIF20B,
HDAC5, PLEKHM2, C19orf44, SOX7, MAGEA4, FAABTP, ZBTB39, ADORA2B, AP1S3, ZNF217, TMC5, SH3YL1, L3MBTL4, TXNL4B, SQSTM1, MTRNR2L5, CCDC127, MYO9B, SGK3, ELK4, ACSM6, STK17B, SSR1, CDC73, PSENEN,
HOXB7, SHMT2, ZNF687, CNKSR3, TXN2, HSPB1, ZNF703, CERS1, ERCC4, MYLK3, SMOX, DPY19L4, TBP, KMT2E, EIF3E, ZNF614, MED1, TNFAIP8, S1PR1, TAB2, KDSR, TPM3, ZNF182, MB21D2, OR7C1,
VGLL4, ARHGEF2, POLR3G, INSIG1, MPP1, C1GALT1C1L, OTUD4, KCTD7, PRR5L, CD69, ABTB3, STIL, LRRN4, AQP11, GATA3

Targets supported by PAR-CLIP, qCLASH (1):
MYO5C

Targets supported by qCLASH (5):
DGUOK, ZNF346, LRRK1, PKD1, PDF

microRNA: hsa-miR-139-5p
